# ocular motor apraxia, Cogan type

Organism: Mus musculus
Source: Alliance of Genome Resources disease annotations
Evidence codes: IEA electronic annotation

An eye disease that is characterized by defective or absent horizontal voluntary eye movements, and defective or absent horizontal ocular attraction movements.

Associated genes (1):
- Dscaml1 (DS cell adhesion molecule like 1): implicated via orthology, IEA based on dscaml1 (Dre)

Identifier: DOID:0080849
Synonyms: Cogan's syndrome, type 2; COMA; congenital oculomotor apraxia; congenital saccade initiation failure; Ocular Motor Apraxia; Oculomotor Apraxia, Cogan Type
Parent terms: is a apraxia; is a Cogan syndrome
